Organism: Gallus gallus
Source: Gene Ontology annotations
Aspect: biological process
Evidence codes: IBA biological aspect of ancestor; IEA electronic annotation; IEP expression pattern

Genes annotated directly (4):
- IFNW1 (interferon omega 1): involved in, IEP PMID:18593329
- WDFY1 (WD repeat and FYVE domain containing 1): involved in, IBA; IEA
- PTPN22 (protein tyrosine phosphatase non-receptor type 22): involved in, IEA
- TRIM3 (tripartite motif containing 3): involved in, IEA

Shown not to apply (1):
- IFNL3A (interferon lambda 3): involved in, IEP PMID:18593329

GO term: positive regulation of toll-like receptor 3 signaling pathway
Any process that activates or increases the frequency, rate, or extent of toll-like receptor 3 signaling pathway.
Identifier: GO:0034141
Synonyms: positive regulation of TLR3 signaling pathway; positive regulation of toll-like receptor 3 signalling pathway
Parent terms: is a regulation of toll-like receptor 3 signaling pathway; is a positive regulation of pattern recognition receptor signaling pathway; is a positive regulation of intracellular signal transduction
Regulates: positively regulates toll-like receptor 3 signaling pathway
